Set: PMC7538956-41467 2020 18817 MOESM1 ESM.docx-15-P53 Pathway Gene Set 7 TP53
Species: Homo sapiens
Database: Enrichr library Rummagene transcription factors
Study: PMC7538956
Set type: gene sets mined from supplementary tables of open-access papers
Resource: https://rummagene.com/

Genes (25):
- XPC (XPC complex subunit, DNA damage recognition and repair factor)
- TP53 (tumor protein p53)
- WRAP73 (WD repeat containing, antisense to TP73)
- TOB1 (transducer of ERBB2, 1)
- TRIB3 (tribbles pseudokinase 3)
- VAMP8 (vesicle associated membrane protein 8)
- ZFP36L1 (ZFP36 like 1 zinc finger CCCH-type)
- ZMAT3 (zinc finger matrin-type 3)
- WWP1 (WW domain containing E3 ubiquitin protein ligase 1)
- TSC22D1 (TSC22 domain family member 1)
- VDR (vitamin D receptor)
- TPD52L1 (TPD52 like 1)
- ZBTB16 (zinc finger and BTB domain containing 16)
- TNNI1 (troponin I1, slow skeletal type)
- TRIAP1 (TP53 regulated inhibitor of apoptosis 1)
- TP63 (tumor protein p63)
- TXNIP (thioredoxin interacting protein)
- TNFSF9 (TNF superfamily member 9)
- TRAFD1 (TRAF-type zinc finger domain containing 1)
- TRAF4 (TNF receptor associated factor 4)
- UPP1 (uridine phosphorylase 1)
- TPRKB (TP53RK binding protein)
- ZNF365 (zinc finger protein 365)
- TSPYL2 (TSPY like 2)
- VWA5A (von Willebrand factor A domain containing 5A)
